Disease: complex cortical dysplasia with other brain malformations 5
Species: Mus musculus
Database: Alliance of Genome Resources disease annotations
Description: A complex cortical dysplasia with other brain malformations that has material basis in autosomal dominant inheritance of heterozygous mutation in the tubulin beta 2A class IIa (TUBB2A) gene on chromosome 6p25.
Identifier: DOID:0090135
Synonyms: CDCBM5
Parent terms: is a autosomal dominant disease; is a complex cortical dysplasia with other brain malformations
Evidence codes: IEA electronic annotation

Associated genes (1):
- Tubb2a (tubulin, beta 2A class IIA): implicated via orthology, IEA based on TUBB2A (Hsa)
